Gene list: PMC193633-gb-2003-4-7-r46-s4.xls-Terms With Genes Up C U118-Gene
Species: Homo sapiens
Database: Enrichr library Rummagene signatures
Study: PMC193633
Set type: gene sets mined from supplementary tables of open-access papers
Resource: https://rummagene.com/

Labelled up (192):
ACO1, ACO2, ADM, AKR1B1, AMD1, AOX1, ARNT, ATP2B1, ATP5MC3, ATP5PO, ATP6V0C, ATP6V1A, ATP6V1B2, ATP6V1C1, ATR, AXL, B4GALNT1, BCL2L2, BIRC2, BMPR1A, BNIP3, CCNB1, CCND3, CCT2, CDC27,
CDK16, CDK4, CDK5R1, CEBPB, CHAF1A, CKS1B, CKS2, CLN3, CLTA, CNBP, COX4I1, CSTB, CYC1, DCTN6, DDR1, DLAT, DLGAP5, DNAJC7, DNM1L, DTYMK, DUSP5, DUSP6, DYRK2, ELF4, ELOC,
ENPP2, EPHA2, FADD, FEN1, FHL2, FKBP1A, FKBP1C, FOSL1, FOXC2, FOXF2, FOXM1, FST, GALE, GBA1, GCHFR, GGH, GLI1, GLO1, GOT2, GRK5, GTF2H1, GYPC, H2AX, HGF, HK1,
HMOX1, HOXD9, HPCAL1, HSD17B10, IDH1, IFI30, IFRD1, IP6K2, ITGA2, ITGA7, ITPR1, KLF4, KMT2A, KPNA2, LDHB, LDLR, LGALS8, LIF, LRP8, LSS, MAPK9, MCM2, MCM3, MCM4, MCM7,
ME2, MELK, MGLL, MMP1, MNAT1, MRPL3, MTHFD2, MTIF2, MYL6, NAP1L4, NAPA, NARS1, NCBP2, NCBP2L, NMI, NPC1, NR3C1, ODC1, PDHA1, PDXK, PFKP, PHLDA1, PIK3R4, PLA2G4A, PLAUR,
PML, POLR2I, PPP1R7, PPP4R1, PRIM1, PRPSAP1, PSIP1, PSMC6, PSMD14, PTGER2, PTX3, QDPR, RAD54L, RAE1, RCAN2, RFC4, RIT1, RND3, RORB, RRAS2, RRS1, RSU1, SC5D, SDHA, SERPINB8,
SERTAD2, SHMT1, SHROOM2, SLC1A5, SLC20A1, SLC25A1, SLC25A11, SLC25A5, SLC35A2, SNRPF, SNRPG, SNRPGP15, SOD2, SPINT2, SQSTM1, SRP19, SRPK1, SRSF9, ST3GAL1, STAM, STC1, STK25, TCP1, TFAM, TFCP2,
TFPI2, TGOLN2, THBD, TKT, TOP2A, TSFM, TUBA4A, TXN, UBE2G1, UBE2L3, UBE2L5, UBE2M, VASP, VRK1, VSNL1, ZNF148, ZNF274
